Organism: Canis lupus familiaris
Source: Gene Ontology annotations
Aspect: cellular component
Evidence codes: IBA biological aspect of ancestor; IEA electronic annotation

Genes annotated directly (4):
- C1QA (complement C1q A chain): is active in, IEA
- CTNNA2 (catenin alpha 2): is active in, IEA
- C1QB (complement C1q B chain): is active in, IBA; IEA
- C1QC (complement C1q C chain): is active in, IBA; IEA

Further genes annotated to more specific terms (2):
- SNAP91 (synaptosome associated protein 91)
- PICALM (phosphatidylinositol binding clathrin assembly protein)

GO term: extrinsic component of presynaptic membrane
The component of the presynaptic membrane consisting of gene products and protein complexes that are loosely bound to one of its surfaces, but not integrated into the hydrophobic region.
Identifier: GO:0098888
Synonyms: extrinsic component of presynaptic plasma membrane
Parent terms: is a extrinsic component of synaptic membrane; part of presynaptic membrane
Child terms with annotated genes: extrinsic component of presynaptic endocytic zone membrane (2)
